Organism: Homo sapiens
Source: Enrichr library Orphanet Augmented 2021
Set type: genes associated with a disease
Resource: http://www.orphadata.org/

Genes (102):
- ACAD10 (acyl-CoA dehydrogenase family member 10)
- ACAD11 (acyl-CoA dehydrogenase family member 11)
- AHSA2P (activator of HSP90 ATPase homolog 2, pseudogene)
- ANKZF1 (ankyrin repeat and zinc finger peptidyl tRNA hydrolase 1)
- ATG2B (autophagy related 2B)
- BBS2 (Bardet-Biedl syndrome 2)
- BLTP1 (bridge-like lipid transfer protein family member 1)
- BRWD1 (bromodomain and WD repeat domain containing 1)
- BTAF1 (B-TFIID TATA-box binding protein associated factor 1)
- C2CD5 (C2 calcium dependent domain containing 5)
- CABIN1 (calcineurin binding protein 1)
- CASD1 (CAS1 domain sialic acid O acetyltransferase 1)
- CASTOR3P (CASTOR family member 3, pseudogene)
- CDAN1 (codanin 1)
- CDK13 (cyclin dependent kinase 13)
- CEP120 (centrosomal protein 120)
- CMTR1 (cap methyltransferase 1)
- CNNM3 (cyclin and CBS domain divalent metal cation transport mediator 3)
- CREBZF (CREB/ATF bZIP transcription factor)
- CUL9 (cullin 9)
- DCAF8 (DDB1 and CUL4 associated factor 8)
- DDX17 (DEAD-box helicase 17)
- DIS3L2 (DIS3 like 3'-5' exoribonuclease 2)
- DMTF1 (cyclin D binding myb like transcription factor 1)
- DNHD1 (dynein heavy chain domain 1)
- DOP1A (DOP1 leucine zipper like protein A)
- EIF4A2 (eukaryotic translation initiation factor 4A2)
- ELP1 (elongator acetyltransferase complex subunit 1)
- EZH1 (enhancer of zeste 1 polycomb repressive complex 2 subunit)
- FAN1 (FANCD2 and FANCI associated nuclease 1)
- GTF2I (general transcription factor IIi)
- HEATR5B (HEAT repeat containing 5B)
- HERC1 (HECT and RLD domain containing E3 ubiquitin protein ligase family member 1)
- HERC2 (HECT and RLD domain containing E3 ubiquitin protein ligase 2)
- HERC2P2 (HERC2 pseudogene 2)
- HP1BP3 (heterochromatin protein 1 binding protein 3)
- IFT172 (intraflagellar transport 172)
- IFT80 (intraflagellar transport 80)
- INTS3 (integrator complex subunit 3)
- KIAA0319L (KIAA0319 like)
- LRRC37A17P (leucine rich repeat containing 37 member A17, pseudogene)
- MAPK8IP3 (mitogen-activated protein kinase 8 interacting protein 3)
- MCM3AP (minichromosome maintenance complex component 3 associated protein)
- MDN1 (midasin AAA ATPase 1)
- MIA3 (MIA SH3 domain ER export factor 3)
- MON2 (MON2 regulator of endosome-to-Golgi trafficking)
- MTMR4 (myotubularin related protein 4)
- NEURL4 (neuralized E3 ubiquitin protein ligase 4)
- NISCH (nischarin)
- NKTR (natural killer cell triggering receptor)
- NPIPA1 (nuclear pore complex interacting protein family member A1)
- NR2C2 (nuclear receptor subfamily 2 group C member 2)
- NUMA1 (nuclear mitotic apparatus protein 1)
- OGT (O-linked N-acetylglucosamine (GlcNAc) transferase)
- PAN2 (poly(A) specific ribonuclease subunit PAN2)
- PAXBP1 (PAX3 and PAX7 binding protein 1)
- PCM1 (pericentriolar material 1)
- PCMTD2 (protein-L-isoaspartate (D-aspartate) O-methyltransferase domain containing 2)
- PEX1 (peroxisomal biogenesis factor 1)
- PEX6 (peroxisomal biogenesis factor 6)
- PHKA2 (phosphorylase kinase regulatory subunit alpha 2)
- PI4KA (phosphatidylinositol 4-kinase alpha)
- PIKFYVE (phosphoinositide kinase, FYVE-type zinc finger containing)
- PIP4K2B (phosphatidylinositol-5-phosphate 4-kinase type 2 beta)
- PLA2G6 (phospholipase A2 group VI)
- PNISR (PNN interacting serine and arginine rich protein)
- POMT1 (protein O-mannosyltransferase 1)
- PPIP5K1 (diphosphoinositol pentakisphosphate kinase 1)
- RALGAPB (Ral GTPase activating protein non-catalytic subunit beta)
- RBM5 (RNA binding motif protein 5)
- RBM6 (RNA binding motif protein 6)
- REV1 (REV1 DNA directed polymerase)
- SEC31B (SEC31 homolog B, COPII component)
- SGSM2 (small G protein signaling modulator 2)
- SLC35E2B (solute carrier family 35 member E2B)
- SPG11 (SPG11 vesicle trafficking associated, spatacsin)
- STAG3 (STAG3 cohesin complex component)
- SUGP2 (SURP and G-patch domain containing 2)
- TAF1 (TATA-box binding protein associated factor 1)
- TARBP1 (tRNA guanosine 2 -O-methyltransferase TARBP1)
- TASOR (transcription activation suppressor)
- TBC1D14 (TBC1 domain family member 14)
- TRAPPC11 (trafficking protein particle complex subunit 11)
- TRAPPC8 (trafficking protein particle complex subunit 8)
- TTBK2 (tau tubulin kinase 2)
- TTC21B (tetratricopeptide repeat domain 21B)
- TUBGCP6 (tubulin gamma complex component 6)
- UBR3 (ubiquitin protein ligase E3 component n-recognin 3)
- UBR5 (ubiquitin protein ligase E3 component n-recognin 5)
- USP24 (ubiquitin specific peptidase 24)
- USP34 (ubiquitin specific peptidase 34)
- VPS13D (vacuolar protein sorting 13 homolog D)
- WDR27 (WD repeat domain 27)
- ZBTB40 (zinc finger and BTB domain containing 40)
- ZBTB44 (zinc finger and BTB domain containing 44)
- ZC3H11A (zinc finger CCCH-type containing 11A)
- ZFP62 (ZFP62 zinc finger protein)
- ZNF337 (zinc finger protein 337)
- ZNF510 (zinc finger protein 510)
- ZNF767P (zinc finger family member 767, pseudogene)
- ZNF780B (zinc finger protein 780B)
- ZNF862 (zinc finger protein 862)

Gene set: Deafness-enamel hypoplasia-nail defects syndrome ORPHA:3220
